Organism: Homo sapiens
Source: Harmonizome dataset Pathway Commons Protein-Protein Interactions
Set type: interacting protein
Association: protein-protein associations from low-throughput or high-throughput protein-protein interaction data
Measurement: association by data aggregation

Genes (868):
ABCF1, ABCF3, ACACA, ACIN1, ACSL4, ACSS2, ACTA1, ACTA2, ACTB, ACTG1, ACTL6A, ACTN1, ACTR1A, ACTR2, ADNP, AFG2A, AFG2B, AGR2, AHNAK, AIMP1, AKAP8, ALYREF, ANAPC1, ANAPC2, ANAPC7,
ANLN, ANPEP, ANXA11, ANXA2, ANXA7, AP1B1, AP3B1, AP3S1, APBB1IP, API5, AQR, ARAP1, ARCN1, ARF1, ARF4, ARF5, ARFGEF2, ARFIP1, ARGLU1, ARHGAP1, ARHGDIB, ARHGEF1, ARHGEF2, ARID1A, ARRB1,
ASAH1, ATM, ATP6V1B2, ATP6V1H, ATR, ATRX, AURKA, AURKB, BABAM1, BABAM2, BAG6, BAZ1A, BCAS2, BCL7C, BCLAF1, BID, BLM, BPNT1, BRD2, BRD4, BRD7, BRD8, BRIX1, BTAF1, BUB1,
BUB1B, BUB3, BZW1, BZW2, C11orf58, CAND1, CAPZA1, CAPZA2, CAPZB, CARD10, CASP3, CBS, CCDC22, CCNB1, CCNT1, CCT2, CCT3, CCT4, CCT5, CCT6A, CCT7, CCT8, CD9, CDC16, CDC20,
CDC23, CDC27, CDC5L, CDC73, CDK1, CDK12, CDK3, CDK9, CDKN2AIP, CES2, CFL1, CHD1L, CHD3, CHD4, CHD7, CHD8, CHEK1, CHERP, CKAP5, CLASP1, CLINT1, CLP1, CLTA, CLTC, CLTCL1,
CNOT1, CNOT10, CNOT12, CNOT3, COASY, COG1, COG4, COG6, COPA, COPB1, COPB2, COPG1, COPG2, COPS2, COPS3, COPS4, COPS5, COPS6, COPS7A, COPS7B, COPS8, COPZ1, CPNE3, CPSF1, CPSF2,
CPSF3, CPSF4, CPSF7, CSE1L, CSK, CSTF3, CTNNA1, CTNND1, CTTN, CUL1, CUL2, CUL3, CUL4A, CWC15, CYFIP1, DCTN1, DCTN2, DDB1, DDX1, DDX17, DDX19A, DDX19B, DDX21, DDX23, DDX39A,
DDX39B, DDX3X, DDX41, DDX42, DDX46, DDX47, DDX5, DDX6, DEPDC7, DHX15, DHX8, DHX9, DIAPH1, DIAPH3, DIDO1, DMAP1, DNAAF5, DNAJA1, DNAJC13, DNM1L, DNM2, DOCK1, DOCK2, DOCK5, DOCK8,
DPF2, DRG1, DSP, DSTN, DTYMK, DYNC1H1, DYNC1LI1, DYNC1LI2, EBNA1BP2, ECPAS, ECT2, EDC4, EEF1A1, EEFSEC, EFHD2, EFTUD2, EHD1, EHD4, EHMT1, EIF2B4, EIF2D, EIF2S1, EIF2S2, EIF2S3, EIF3B,
EIF3E, EIF3G, EIF3H, EIF3I, EIF3L, EIF4A1, EIF4A2, EIF4A3, EIF4G2, EIF5B, ELAVL1, ELF2, ELMO1, ELP1, ENAH, ENO1, EPB41L2, EPB41L3, EPPK1, EPS8L2, ERAL1, ERCC1, ERCC6L, ESYT1, ETF1,
ETV6, EWSR1, EXOC1, EXOC2, EXOC3, EXOC4, EXOC5, EXOC7, EXOSC10, EXOSC6, EZR, FAF1, FANCD2, FANCI, FASN, FEN1, FERMT1, FHOD1, FIG4, FIP1L1, FLNA, FLNB, FLNC, FNTB, FUBP1,
FUS, FYTTD1, G3BP2, G6PD, GAPDH, GATAD2A, GATAD2B, GCN1, GDI1, GEMIN4, GEMIN6, GLMN, GMPS, GNA14, GNAS, GNB3, GNE, GOLGB1, GPA33, GPN1, GPS2, GSDME, GSPT1, GTF2I, GTF3C1,
GTF3C2, GTF3C3, GTF3C4, GTF3C5, GTPBP1, GTPBP4, GULP1, HAUS7, HBS1L, HDAC1, HDAC2, HDLBP, HELLS, HIC2, HIP1R, HIRA, HLTF, HMGB1, HNRNPA0, HNRNPA1, HNRNPA2B1, HNRNPA3, HNRNPAB, HNRNPC, HNRNPD,
HNRNPF, HNRNPH1, HNRNPK, HNRNPM, HNRNPR, HNRNPU, HSP90AA1, HSP90AB1, HSP90B1, HSPA12A, HSPA5, HSPA6, HSPA8, HSPB1, HSPD1, HTATSF1, HUWE1, IK, ILF2, ILF3, ILK, INTS1, INTS12, INTS13, INTS3,
INTS6, INTS8, IPO4, IPO5, IPO7, IPO9, IQGAP1, IQGAP2, IQGAP3, ITPK1, KANSL1, KDM1A, KHDRBS1, KIF11, KIF21A, KIF27, KIF2C, KIF4A, KIF5B, KIFBP, KLC4, KMT2D, KNL1, KNTC1, KPNA1,
KPNA2, KPNB1, KTI12, LAP3, LAS1L, LASP1, LDHA, LDLRAP1, LENG9, LGALS4, LIMS1, LMNA, LMO7, LRRC1, LRRC40, LRRC47, LRWD1, LTN1, LUC7L2, MACF1, MAD1L1, MAGED2, MAGEE2, MAP2K2, MAP2K3,
MAP2K4, MAP2K7, MAP7, MAPK3, MAPK8, MARK2, MATR3, MBD3, MDN1, MED12, MED12L, MED16, MED4, MELK, METTL13, MINPP1, MLH1, MLKL, MORF4L1, MORF4L2, MPP2, MRE11, MROH1, MSH2, MSH6,
MSN, MTA2, MTA3, MTREX, MVB12A, MVP, MX1, MYBBP1A, MYH11, MYH14, MYH9, MYL12B, MYL6, MYL6B, MYO15B, MYO1B, MYO1C, MYO1E, MYO1F, MYO6, NACC1, NADSYN1, NAP1L1, NAT10, NBN,
NCAPD2, NCAPG, NCAPH, NCKAP1, NCOR1, NCOR2, NDC80, NEDD4, NEDD8, NELFB, NELFCD, NF1, NFIC, NFKB2, NIBAN2, NIPBL, NOLC1, NONO, NPM1, NR2C2, NR2F2, NR2F6, NRG1, NSF, NSUN5,
NTPCR, NUCLEOLIN, NUDC, NUDT21, NUF2, NUP107, NUP153, NUP155, NUP37, NUP93, OLA1, ORC2, ORC3, OSBP, OXSR1, PABPC1, PABPN1, PAICS, PAK1, PAK4, PARP1, PARP4, PARVA, PARVB, PAXIP1,
PBRM1, PCBP1, PCBP2, PCF11, PCNA, PCNT, PDCD6, PDCD6IP, PDIA3, PDLIM7, PDXK, PELO, PELP1, PFKFB2, PFKL, PFKM, PFKP, PHGDH, PICALM, PIK3R4, PIP4K2C, PKM, PKN2, PKP3, PLA2G4A,
PLCD3, PLEC, PLEK2, PLIN3, PLK1, PLRG1, PLS1, PNN, POGZ, POLD1, POLE, POLR1C, POLR2A, POLR2E, POLR3D, POLR3E, PPFIA1, PPIA, PPIB, PPM1D, PPP1CA, PPP2R1A, PPP2R1B, PRCC, PRDX1,
PRKAG1, PRKCA, PRKDC, PRP4K, PRPF19, PRPF3, PRPF40A, PRPF6, PRPF8, PRPS2, PSMC1, PSMC2, PSMC3, PSMC4, PSMC5, PSMC6, PSMD1, PSMD11, PSMD12, PSMD13, PSMD2, PSMD3, PSTPIP2, PTBP1, PTBP2,
PTBP3, PTER, PUF60, PUM1, PUM2, PURA, PWP1, PYGB, RAB10, RAB11A, RAB11B, RAB5B, RAB5C, RAB7A, RAC1, RAC2, RACGAP1, RACK1, RAD18, RAD21, RAD50, RAE1, RALY, RAN, RANBP2,
RANGAP1, RAVER1, RBBP4, RBBP5, RBBP7, RBM10, RBM14, RBM15, RBM17, RBM39, RBM4, RBM45, RBM7, RBMX, RCC2, RCOR1, RFC2, RFC3, RFC4, RFC5, RFX1, RFX5, RIF1, RING1, RIOK1,
RNF130, RNF17, RNF2, RNF32-DT, ROCK2, RPL12, RPL13, RPL19, RPL22, RPL23A, RPL24, RPL3, RPL31, RPL36, RPL4, RPL7A, RPL8, RPLP0, RPS13, RPS14, RPS18, RPS19, RPS25, RPS3, RPS6KA4,
RPS6KB2, RSU1, RTCB, RUVBL1, RUVBL2, RXRB, SART1, SCAF8, SCP2, SCRIB, SCYL2, SEC23A, SEC23B, SEC24C, SEC31B, SEH1L, SENP3, SEPTIN2, SEPTIN7, SEPTIN9, SERBP1, SERPINB1, SERPINB6, SET, SETX,
SF3A1, SF3A2, SF3A3, SF3B1, SF3B2, SF3B3, SF3B4, SFI1, SFPQ, SGTA, SHC1, SHOC2, SHROOM3, SIN3A, SMARCA2, SMARCA5, SMARCAD1, SMARCB1, SMARCC1, SMARCC2, SMARCD1, SMARCE1, SMC1A, SMC2, SMC3,
SMC4, SMCHD1, SMG1, SMN2, SNAPC4, SND1, SNRNP200, SNRNP40, SNRNP70, SNRPA, SNRPA1, SNRPB2, SNRPD1, SNRPD3, SNRPE, SNUPN, SNW1, SNX12, SNX2, SPEN, SPTAN1, SPTBN1, SQSTM1, SREK1, SRP14,
SRP19, SRP54, SRP68, SRP72, SRRM1, SRRM2, SRSF1, SRSF11, SRSF2, SRSF3, SRSF4, SRSF5, SRSF6, SRSF7, SSUH2, ST13P4, STAB1, STAG1, STAG2, STARD10, STAT1, STAT3, STK24, STRN3, SUGT1,
SUMO1, SUPT16H, SUPV3L1, SYMPK, SYNCRIP, TAF12, TAF15, TAF5L, TAF9, TAGLN2, TALDO1, TANC2, TAOK1, TARDBP, TBL1XR1, TCP1, THAP1, THOC1, THOC2, THRAP3, TIAL1, TKFC, TLN1, TLN2, TMOD3,
TMPO, TNFAIP2, TNPO1, TOX4, TP53I3, TPM3, TPR, TPT1, TPX2, TRAP1, TRIM21, TRIM28, TRIP12, TRIP13, TRMT1L, TRRAP, TRUB1, TSG101, TTC39B, TTK, TUBA1C, TUBA3E, TUBA4A, TUBB, TUBB1,
TUBB3, TUBB4B, TUBG1, TUBGCP2, TUBGCP3, TUBGCP4, TUFM, TWF1, U2AF1, U2AF2, U2SURP, UBA1, UBA5, UBC, UBE2M, UBE2N, UBE2O, UBE2Q1, UBE2S, UBL4A, UBN1, UBQLN1, UBXN1, UCHL5, UMPS,
UNC45A, UPF1, UPF2, USO1, USP10, USP24, USP39, USP48, VAC14, VASP, VIM, VPS33A, VPS33B, VPS35, VPS36, VPS51, VRK1, VSNL1, WAPL, WDR11, WDR18, WDR33, WDR5, WIZ, WRNIP1,
XPO1, XPO5, XPO6, XPO7, XPOT, XRCC6, XRN2, YBX3, YEATS4, YLPM1, YTHDC2, YWHAE, YY1, ZBTB7C, ZC3HC1, ZNF326, ZNF638, ZW10

Set: CAPG
capping protein (actin filament), gelsolin-like. This gene encodes a member of the gelsolin/villin family of actin-regulatory proteins. The encoded protein reversibly blocks the barbed ends of F-actin filaments in a Ca2+ and phosphoinositide-regulated manner, but does not sever preformed actin filaments. By capping the barbed ends of actin filaments, the encoded protein contributes to the control of actin-based motility in non-muscle cells. Alternatively spliced transcript variants have been observed for this gene. [provided by RefSeq, Jan 2012] (NCBI Entrez Gene Database, 822)
Link: http://www.ncbi.nlm.nih.gov/gene/822
